# CYHR1

Organism: Homo sapiens
Source: miEAA, NPInter mature

microRNAs (8):
- hsa-miR-154-3p
- hsa-miR-28-3p
- hsa-miR-3139
- hsa-miR-34a-3p
- hsa-miR-370-3p
- hsa-miR-501-3p
- hsa-miR-502-5p
- hsa-miR-708-3p
